# Cervicitis

Organism: Homo sapiens
Source: Harmonizome dataset DISEASES Text-mining Gene-Disease Association Evidence Scores 2025
Set type: disease
Association: gene-disease associations from automated text-mining of biomedical literature
Measurement: association by text-mining

Genes (117):
CDKN2A, GP5, CXCL8, CD4, SERPIND1, IL6, ZNF582, TNF, IFNG, IL1B, PAX1, IL10, TLR2, SLPI, GP6, CD8A, TLR4, TP53, HSPD1, CEACAM3, MAPK1IP1L, LTF, IL1A, CEACAM21, CCR5,
IL17A, INSM1, PXDNL, PXDN, IL2, CCL2, IL4, TLR9, TGFB1, CRP, CCL5, LOC102724250, TLR1, CCL4, AKNA, RENBP, DEFB4A, CEACAM5, MYCBP2, VDAC1, GAPDH, CCL3, MAPK8IP1, ACTB, MYD88,
ERVW-1, CSF2, CST8, CD209, CAMP, IFNA1, ESR1, CDH1, BIRC5, DEFB1, CCL20, FOXP3, IFNB1, BCL2, STAT3, CXCL10, DEFB103A, PTGS2, ERV3-1, LY96, ERVFRD-1, MAL, ALB, AKT1, RB1,
CSF3, MMP9, PAX8, CEACAM1, NFKB1, PIK3CA, NOD1, CD86, IFNA2, CD207, TLR3, DEFA5, IL7, PGR, PIK3CB, TLR6, KLK7, PIK3CG, UBE3A, PIK3CD, CD83, MUC1, KRT17, RIPK4, IL18,
MTG2, CXCR4, FN1, CD40, IL13, CST2, CD80, NCAM1, PDF, CTNNB1, IL22, BAX, CXCL5, TAFA4, PLG, IL5, CD34
